Disease: peptic esophagitis
Species: Xenopus tropicalis
Database: Alliance of Genome Resources disease annotations
Description: INFLAMMATION of the ESOPHAGUS that is caused by the reflux of GASTRIC JUICE with contents of the STOMACH and DUODENUM.
Identifier: DOID:13976
Synonyms: Peptic Esophagitides; peptic reflux disease; Reflux Esophagitides; Reflux Esophagitis; reflux oesophagitis
Parent terms: is a esophagitis; is a peptic ulcer disease
Evidence codes: IEA electronic annotation

Associated genes (10):
- bmp4 (bone morphogenetic protein 4): marker via orthology, IEA based on Bmp4 (Rno)
- ccl5 (chemokine (C-C motif) ligand 5): marker via orthology, IEA based on Ccl5 (Rno)
- cldn3 (claudin 3): marker via orthology, IEA based on Cldn3 (Rno)
- cldn4 (claudin 4): marker via orthology, IEA based on Cldn4 (Rno)
- egfr (epidermal growth factor receptor): marker via orthology, IEA based on Egfr (Rno)
- f11r (F11 receptor): marker via orthology, IEA based on F11r (Rno)
- ptges (prostaglandin E synthase): marker via orthology, IEA based on Ptges (Rno)
- tjp1 (tight junction protein 1): marker via orthology, IEA based on Tjp1 (Rno)
- tnf (tumor necrosis factor): implicated via orthology, IEA based on Tnf (Rno)
- vdr (vitamin D receptor): implicated via orthology, IEA based on VDR (Hsa)
